BL1103 (CENPB)
Homo sapiens, Harmonizome dataset NURSA Protein Complexes

Set type: protein complex
Association: protein-protein complex associations by identification of protein in complex recovered using IP-MS
Measurement: protein complex by immuno-precipitation followed by mass spectrometry

Genes (220):
HNRNPA3, LOC390998, EIF2B4, WDR5, RPL7A, U2AF2, LOC100130283, FIP1L1, MAP2K1, EIF4A1, SCAF4, CHD8, RPRD2, TOP2A, HNRNPUL1, TUBA1B, PARP1, NONO, CAPRIN1, RUVBL1, RPS4X, RPS4Y1, TAF15, PDS5A, RBM25,
MATR3, RPS9, HSPB1, ILF3, CKAP5, PDXDC1, DNM2, CHERP, DDX3X, SNRNP40, TOP2B, RBM10, EIF4A2, PCBP1, RPL19, HSPA1B, TARDBP, OSBPL3, DHX9, RPL15, DDIT4, RPL7, RANBP2, HRNR, MYH9,
G3BP1, NPM1, RPL18, RPL13A, PRPF40A, PDCD10, HNRNPA1, DDX3Y, NCOR1, RFC3, EPRS1, DDX5, NUDT21, HNRNPU, TUBB4B, RBMXL1, KIF23, SMC3, WDR82, SCAF8, EIF4G1, NUCLEOLIN, NDRG1, DHX15, RANGAP1,
EEF1A1, HNRNPA2B1, YLPM1, HSPD1, TUBA3E, EIF4A3, KPNA1, HNRNPM, GTF3C1, MRTO4, RPS8, DCD, NUP153, DDX21, FUS, NUMA1, RBM17, GALNT5, VPS13A, ARCN1, CLASP1, SART1, RPS2, RAVER1, ILF2,
TBL3, CHD4, PNO1, PCBP2, RBM15, HNRNPD, DDX39A, GCN1, UBN1, RBM39, API5, DDX47, SAR1B, RBMX, CDK9, ACTB, HNRNPAB, POLDIP3, CCAR2, ZC3HAV1, HSPA8, USP39, HELLS, RPL8, EXOSC6,
ANXA2, CNOT9, LARS1, SFPQ, CNN2, RPLP0, H2AC8, CNOT1, TUBB, LUC7L2, DDX17, PUF60, YBX1, RUVBL2, EIF2S1, ARGLU1, HSPA1L, VIM, SF3B1, H1-10, RPL5, EWSR1, PPP1CC, ARFGAP3, LMNA,
U2AF1, H2AC18, RFC2, RPL14, H1-1, IQGAP1, LUC7L, RPL10A, HSPA5, ELAVL1, RPL13, ACTC1, PTBP1, FASN, EBNA1BP2, RPL10, DSP, UBAP2L, RIF1, TRIP13, HNRNPK, RPL6, HSPA6, RPS6, U2SURP,
PRPF8, PSPC1, RCN1, ARFIP1, RFC4, SF3A1, CCT2, RTF1, DDB1, MYBBP1A, NUP107, HNRNPH2, PPP1CA, ANLN, RPL3, DDX46, GTF2I, FEN1, MAD1L1, RPS3A, DIDO1, ZNF326, HCFC1, FNBP4, SF3B3,
HSP90AA1, SEPTIN7, RPL4, RFC5, KIF14, SNRNP200, H1-3, RPS3, BRIX1, ZFP91, SCAF11, KHDRBS1, EMSY, NAT10, HSP90AB1, MRGBP, CNOT11, PCMTD1, ZFR, RBM14
